GO term: spermatid differentiation
Species: Rattus norvegicus
Database: Gene Ontology annotations
Description: The process whose specific outcome is the progression of a spermatid over time, from initial commitment of the cell to a specific fate, to the fully functional differentiated cell.
Identifier: GO:0048515
Synonyms: spermatid cell differentiation
Parent terms: is a developmental process involved in reproduction; is a cellular process involved in reproduction in multicellular organism; is a cell differentiation; part of spermatogenesis
Child terms with annotated genes: spermatid development (300)
Aspect: biological process
Evidence codes: IEA electronic annotation; IEP expression pattern; ISO sequence orthology; ISS sequence or structural similarity

Genes annotated directly (4):
- Ddx6 (DEAD-box helicase 6): involved in, IEP PMID:24141902
- Nme5 (NME/NM23 family member 5): involved in, IEA
- Rbm46 (RNA binding motif protein 46): involved in, IEA; ISO
- Rhbdd1 (rhomboid domain containing 1): involved in, ISS; ISO

Genes annotated directly: involved in, ISO (5):
Mast2, Septin4, Tmem119, Vps54, Nphp1

Genes annotated directly: acts upstream of or within, ISO (4):
- Bax (BCL2 associated X, apoptosis regulator)
- Bscl2 (BSCL2 lipid droplet biogenesis associated, seipin)
- Cep78 (centrosomal protein 78)
- Sox3 (SRY-box transcription factor 3)

Further genes annotated to more specific terms (297):
3830403N18Rikl, Abhd2, Acrbp, Actl7a, Actl9, Actl9b, Adad1, Adad2, Adcy10, Adgb, Adgrg2, Adrm1, Aff4, Agfg1, Alms1, Armc12, Armc2, Armc3, Axdnd1, Bbof1, Bbs2, Bbs4, Brdt, Brip1, Bsph1,
Bsph2, Btg1, C5h1orf94, Cabcoco1, Cabyr, Capza3, Catsper2, Catsper3, Catsper4, Catsperb, Catsperd, Catspert, Catsperz, Ccdc136, Ccdc146, Ccdc159, Ccdc178, Ccdc181, Ccdc183, Ccdc188, Ccdc38, Ccdc42, Ccdc62, Ccdc63, Ccer1,
Ccin, Ccnb1ip1, Ccr6, Cdyl, Celf1, Cep112, Cep128, Cep131, Cep57, Cep70, Cfap119, Cfap157, Cfap20, Cfap206, Cfap43, Cfap44, Cfap47, Cfap52, Cfap53, Cfap54, Cfap57, Cfap58, Cfap61, Cfap65, Cfap69,
Cfap70, Cfap97d1, Cftr, Chd5, Chn2, Cib1, Cylc1, Cylc2, Dcaf17, Ddias, Ddx25, Defb1, Dhh, Dld, Dmc1, Dmrtc2, Dnah1, Dnah12, Dnah3, Dnah7, Dnali1, Dnhd1, Dpy19l2, Drc1, Drc7,
Drc9, Dync1h1, Dynll1, Dzip1, Efcab9, Ehmt2, Eif4g3, Epc1, Fabp9, Fam170a, Fam209a, Fam9b, Fancg, Fndc3a, Fndc8, Frey1, Fscn3, Fshr, Fsip1, Fsip2, Fxr1, Galntl5, Gapdhs, Garin1a, Garin1b,
Garin2, Garin3, Garin4, Garin5a, Garin5b, Gk2, Gli1, Gopc, H1f7, H2bc1, Hmgb2, Hmgb2l1, Hmgb2l2, Hook1, Hspa2, Ica1l, Ift56, Ift81, Ift88, Ing2, Insl6, Iqcf1, Iqcn, Izumo3, Jam2,
Jam3, Kat5, Kdm3a, Kiaa0319l, Kit, Klc3, Klhl10, Limk2, LOC100911047, LOC134484028, LOC134484030, LOC134484061, Lrrc46, Mei1, Meig1, Meioc, Misfa, Mkks, Mns1, Mycbpap, Nectin2, Neurl1, Nme8, Nsun2, Nsun7,
Nup210l, Oca2, Odf2, Osbp2, Pacrg, Pafah1b1, Pank2, Pbp2, Pcsk4, Pdcl2, Pdilt, Pebp1, Pfn4, Pithd1, Piwil1, Pla2g3, Pld6, Pln, Pmfbp1, Poc1b, Ppp2r2b, Prkaca, Prkg1, Prm1, Prm2,
Psme4, Ptch1, Pygo1, Qki, Ran, Rec8, Rfx2, Rimbp3, Rnase9, Rnf17, Rnf38, Rnf8, Ropn1, Ropn1l, Rsph1, Rsph6a, Sbf1, Sec23ip, Selenof, Semg1, Septin12, Septin14, Six5, Slc22a14, Slc26a3,
Slc26a6, Slc71a1, Slc9a8, Slirp, Smarca2, Smarca4, Smarce1, Sox30, Spaca1, Spacdr, Spag16, Spag17, Spag6l, Spata16, Spef2, Spem1, Spem3, Spink1, Spink2, Spo11, Sppl2c, Stk11, Stk33, Strbp, Sufu,
Sun5, Svs3a, Svs3b, Sycp1, Sycp3, Sycp3l2, Taf7l, Tarbp2, Tbc1d20, Tbc1d21, Tbpl1, Tcp1, Tdrd5, Tmf1, Tmprss12, Tmsb10, Tnk2, Tnp1, Tnp2, Tpgs1, Trip13, Tssk1b, Tssk2, Tssk3, Tssk4,
Tssk6, Ttc12, Ttc21a, Ttll1, Ttll5, Tuba8, Tubg1, Txndc8, Ube2b, Ube2j1, Vdac3, Vps13b, Xlr3a, Xlr4a, Ybx2, Yif1b, Ythdc2, Zfp42, Zmynd12, Zmynd15, Zpbp, Zpbp2
